# PD041794

Organism: Homo sapiens
Source: Probes & Drugs

Targets (8):
- ALDH1A1 (aldehyde dehydrogenase 1 family member A1): biochemical pActivity 4.65
- CNR1 (cannabinoid receptor 1): agonist; biochemical pActivity 6.16; cellular pActivity 6.33
- CNR2 (cannabinoid receptor 2): partial agonist; biochemical pActivity 6.3; cellular pActivity 5.89
- FAAH (fatty acid amide hydrolase): cellular pActivity 5.3
- FFP: biochemical pActivity 5.45
- GPR55 (G protein-coupled receptor 55): agonist; biochemical pActivity 8.52
- HPGD (15-hydroxyprostaglandin dehydrogenase): biochemical pActivity 4.55
- MAPT (microtubule associated protein tau): biochemical pActivity 4.6
